Organism: Homo sapiens
Source: DoRothEA, low-confidence levels D and E
Confidence scale: A (highest, curated) to E (lowest, predicted from motifs or co-expression)

Confidence E, negative mode of regulation (661):
TESK1, CDC42EP5, RGPD5, PLEKHH3, SCAND3, RBM8A, TFG, ZBTB21, TACC2, ZNF837, TTC23L, ACTN4, C14orf119, SERTAD3, LLPH, LARP6, ZNFX1, HADHA, KMT5A, TCF25, PALM, TMEM256-PLSCR3, IGSF8, FES, NUP54,
TMEM167A, C1orf159, U2AF1, TEFM, LETM2, USP30, BCL3, MAN2C1, EIF3G, PHF13, DMAP1, PRL, PYROXD1, BRD4, EVC2, NIPBL, PPME1, HAUS7, MPZL3, SCML1, CDH4, DLST, LEFTY1, RNF25, ZNF134,
MINDY3, EYA3, CSNK1A1, MTA1, SF3A2, TMEM134, SLC35E2B, GDI2, PAFAH1B2, CRIP1, SLC12A4, SNRPB, BCL11A, C1QTNF12, JSRP1, STK36, C9orf40, NKIRAS2, GPSM1, CCP110, NDEL1, DAXX, SRBD1, TOMM20, PHF1,
MTBP, ELP5, DDX1, ZNF197, MRPL27, HNRNPL, TRAPPC1, C3orf38, PLK3, CYB561, AJAP1, IARS2, STRN4, SLC20A1, SLC12A7, MARK4, CBARP, VEZF1, BFAR, MON1B, EIF4A2, WBP2, CSNK1G2, XRCC4, BAG6,
CD7, PPIL3, ATG4C, HDAC7, TIMMDC1, CRY2, RNF167, DDOST, TBC1D25, PIM3, RIN3, TMEM203, ZNF175, RAB11B, SLC25A24, RARA, PNKP, ZNF223, TRIP6, EBNA1BP2, DLL1, DDIT3, EDRF1, TNRC6A, LYPLA1,
SEMA4C, SUB1, SOX8, THAP10, MAPK9, DBR1, KMT5C, PFKL, BEGAIN, BRF2, MED18, BCAM, CSRNP1, CORO7, STX4, ISY1, TMEM63C, ZFHX3, MBD1, EIF3J, CD9, MAP3K7, ZNF331, PER2, JMJD6,
THOC5, MIEF1, NR4A1, DHRS7C, MEF2D, ETS2, PML, CARD8, FTHL17, MRPL13, ELAVL1, FMR1, INAFM1, CLK2, SUCLG2, WDR35, SLC35E2A, FBXL6, PEX39, ZFP36L1, TSC2, COG8, CTTN, KLF16, MAP3K11,
ATG2A, PBX2, CPEB4, PIH1D1, YIPF2, VMA21, ARHGAP23, PRKCSH, VPS26B, CCDC174, PLEKHM3, PPP1R12C, ZSWIM3, NAB2, TFCP2, NSUN2, CSNK1D, CAP1, GRAMD2B, DOT1L, NUTM1, METTL23, TRAF4, U2SURP, ODAD3,
NLN, DDX24, ZNF780A, TOMM40, CAMKMT, PLS3, DEPDC1B, NLGN3, MRPL3, DOCK6, C2orf42, EVA1C, GUK1, MZB1, PPIL1, THAP1, TRIM35, H4C3, FAM53C, LMBR1L, NUDT1, VTA1, ARL8A, ITGB1BP1, JUNB,
ARID5A, NCKAP5L, ADPRS, MNT, WDR1, CNOT12, RPL19, TTYH2, SCOC, ACAA1, SF3B3, ZNF311, DCLRE1A, HMGB1, HDGFL1, ZNF165, ZFYVE16, CIC, NSMCE1, MAGED1, HSF1, NFATC1, ANKRD42, NSUN5, ZNF852,
AZU1, FAM219A, SLC35H1, TNFRSF12A, TASP1, MRPL30, RNF20, PRKD2, IAPP, RHOT2, DNAJC7, FSTL3, AP1B1, WDR26, CIB1, SZRD1, VIRMA, OTUD6A, SIVA1, USP42, SIN3B, CFAP45, PPP1R9B, HNRNPD, UFD1,
PYM1, ZNF316, TRMT44, TAMALIN, MEX3D, MXD3, NFKBID, VASN, VPS37B, AHDC1, SRF, MDH2, PTBP1, ZDHHC5, MAT2A, NECTIN2, YBEY, TRIM60, FZR1, GTPBP1, STK11, ALKBH3, PCMT1, KATNA1, EMD,
SPATA2L, NXT2, WDR91, KIFC1, SLC18B1, UBLCP1, VMP1, INO80B, REC8, TUBGCP4, PLEKHG2, JUND, AKAP12, SPAM1, SAMD4B, MMADHC, GPAA1, PRRG2, TMEM259, NDUFA13, ZBTB11, EIF5A, MED15, FUS, TPX2,
LY6G6C, CDC37L1, METTL21A, LDAH, REXO1, SMURF1, FANCF, NAF1, PPP1R35, ABCB7, ARID4A, ZNF397, ABHD17A, CRIP2, OTUD5, DIABLO, NCOA4, USP36, DUSP8, TBCC, ZNF221, LEMD3, LMNA, C2CD3, SEMA3B,
DDX39B, ZFP3, HFM1, TEAD3, UTRN, HELZ2, PIP4P1, ZNF79, KRT77, PDLIM4, PTK2B, SKOR1, NF1, NTHL1, CCR10, ACOT8, ZNF222, PYCR2, APPL2, NCAN, SZT2, TSR3, SKI, ELL, EIF4E2,
FRMD1, METRNL, DNAAF5, TIMM8B, COG3, HPS5, COG4, FBXL12, EME1, CSNK1E, ATPSCKMT, STING1, FBF1, CPSF4, MRM2, EIF2A, CDC42EP1, TFEB, CFAP57, RASSF1, ZNF585B, MXRA8, ZNF461, SLC26A11, AKT1S1,
RHBDF1, UGGT2, ZNF184, PLEKHO2, REXO5, AZI2, SLC22A17, CDK13, RBM38, USP11, SMIM26, ARL5B, FAM32A, AKAP8L, SCARF2, RELT, BTG3, CHMP1A, ANTKMT, IFFO2, TENT4A, MKKS, MCRS1, OTX2, HNRNPA0,
DDX43, ZNHIT2, AP2S1, NUMBL, SLC33A2, MRPL19, TTC1, NDUFB3, CGGBP1, PHLDB3, GABRB3, BRSK1, ZNF516, L1CAM, MTRES1, GNL1, POLR2C, FBXW2, FRA10AC1, DLGAP4, RBAK-RBAKDN, WDR37, SDHD, TCF7, METTL3,
BTBD19, MPP2, STMN3, ZC3H12A, CLASRP, MAPK8IP3, LZTS2, DVL3, PRR14, PRPF19, PDCD10, WDR5B, DRD4, TAF13, NAA40, SLC25A11, AP1M1, AVPR2, MRPS27, CASKIN2, RAI1, COMMD8, HMCES, USP2, PRDX5,
TTYH3, FBRSL1, ABL1, KDM6B, TNRC18, UBE2F, PER1, SREBF1, CARD19, ZSCAN29, UBAC1, PRRT1, ZNF12, ZNF585A, PSMC2, PPP1R9A, NEK8, SCAF4, MECP2, TBC1D10A, TAF1C, NOP10, EPHA2, PATL1, CKS1B,
ATN1, PCIF1, VPS53, PLOD3, LENG8, LCAT, CPSF3, ZNF230, ISY1-RAB43, SF1, NOSIP, GNPTG, NIP7, APOM, RELA, ZNF75D, CEP95, CDC45, CRTC2, DNAH7, OGFR, ARFIP1, ING1, PCGF1, LRCH4,
OGG1, AURKAIP1, TIMM29, SEMA7A, IDI1, CNTROB, C2orf68, TXNDC9, ZNF875, ACOX3, NTMT1, RNF122, PREPL, DPP8, NXN, DCUN1D3, WRAP53, POFUT2, RALGDS, MTHFR, CCNL1, RIPOR1, EEIG1, PDAP1, LYSET,
TIGD1, CUL4B, ZNF284, MLEC, EXOSC4, SEPTIN9, FBXO28, SPACA6, TSPAN31, CEP20, RAP2C, ERI2, TIGD4, TENT2, CCDC9, ATIC, PDLIM7, CLPB, TSSC4, YJEFN3, IRGQ, MEIS3, GRSF1, DHFR2, GPATCH2L,
TSSK6, ATP6V1D, MBTPS2, KHDRBS1, BUD31, HES4, CCT5, CHUK, SBNO2, LRRC49, ASIC4, AGRN, PCGF2, SPACDR, PCBP4, ZNF274, NIF3L1, ZSWIM9, RFC4, RBAK, ZNF155, SEC24C, TGIF2, SPTLC2, CTDNEP1,
EPRS1, USPL1, MAP3K14, GATAD1, DDAH2, SPG11, WHRN, LYRM2, ZIK1, SPINDOC, ASB6, NOTCH1, CLCF1, NINJ1, MAFK, RNF126, OGFOD2, DDX5, NUDT12, LUZP6, DBX2, CDK9, SULT2B1, NFKB2, NDOR1,
MED8, SPATA33, ZNF653, CYREN, LYRM1, SH3GL1, PIP5K1A, SETD1A, FAM131A, AADAT, PRDX3, GNAI2, NGRN, MIDN, MCM3AP, MIB2, RAB43, PLXNB2, DUSP7, ELF4, MAPK7, TTPAL, DAPK3, CHCHD4, NDUFAF1,
PEX11A, BRCC3, ATP13A1, NSUN3, ODAD4, CHD1, SPAG4, MTMR4, PREP, EIF4A1, PTRH2

Transcription factor: ERF (ETS2 repressor factor)
